# mmu00230 Purine metabolism

Organism: Mus musculus
Source: miEAA, miRWalk Pathways mature

microRNAs (30):
- mmu-miR-124-3p
- mmu-miR-125b-5p
- mmu-miR-133a-3p
- mmu-miR-136-5p
- mmu-miR-142a-3p
- mmu-miR-149-5p
- mmu-miR-15a-5p
- mmu-miR-17-5p
- mmu-miR-181a-5p
- mmu-miR-181b-5p
- mmu-miR-190a-5p
- mmu-miR-19b-3p
- mmu-miR-1a-3p
- mmu-miR-206-3p
- mmu-miR-223-3p
- mmu-miR-24-3p
- mmu-miR-26a-5p
- mmu-miR-297a-5p
- mmu-miR-301b-3p
- mmu-miR-30a-5p
- mmu-miR-30e-5p
- mmu-miR-324-3p
- mmu-miR-340-5p
- mmu-miR-34b-5p
- mmu-miR-362-5p
- mmu-miR-425-5p
- mmu-miR-541-5p
- mmu-miR-758-3p
- mmu-miR-7b-5p
- mmu-miR-9-5p
